# Ependymoblastoma

Organism: Homo sapiens
Source: Enrichr library Rare Diseases GeneRIF ARCHS4 Predictions
Set type: genes associated with a disease
Resource: https://www.ncbi.nlm.nih.gov/gene/about-generif

Genes (200):
SEPTIN9 DYNC1H1 PKM SURF4 SLC7A1 YBX1 USP5 ICMT ABCC1 TRIO MAPKAP1 VCP SFPQ SPINDOC CMTR1 ABL1 MAFG TM9SF3 SHC1 WDR1 ARHGEF11 TPD52L2 PTPA CARM1 FUBP3
RAB35 FLNA GATAD2A POLR2A NDST1 CNOT1 GNA12 NELFB ARF3 CAPRIN1 SNRNP200 CLPTM1 RCC2 LMNB2 ETF1 XPOT CLTC UBE3C FBXL19 SMG5 ZDHHC5 HNRNPK EIF4H HNRNPU SEC16A
HNRNPL EEF2 HNRNPUL2-BSCL2 FAM168B HNRNPA3 KDM5C PIP5K1A UBTF SCAF1 SEC61A1 IPO7 UBR4 EIF3A RAD23B NOTCH2 BAG6 GANAB ZC3H7B SLC4A2 CYFIP1 DVL3 ACTN1 GALNT2 EIF4G1 RANGAP1
BLTP2 MLEC IGF2R HCFC1 PLCB3 TRIP12 KHSRP TAF15 ATP13A3 LARP1 FLII ISY1-RAB43 MYH9 SLC39A7 GCN1 ADAM9 HTT B4GALT5 ACTN4 PRPF8 SUPT6H INTS1 U2AF2 ACIN1 ATXN7L3
MYOF EIF3B ARHGAP35 NOP9 NFE2L1 CANX HDGF PES1 UBE2Z ANKRD52 PTPN11 FSCN1 NUP205 SENP3 PRRC2A HUWE1 CDC42BPB CTNNA1 CHMP4B PRPF19 TTYH3 NACC1 TRIM28 GLYR1 PRRC2B
KIFC1 APLP2 CHERP UBQLN1 UBA1 SH3PXD2B LMNB1 CENPB STRN4 CPSF7 PHRF1 YKT6 UBFD1 SDF4 AP3D1 DAG1 MPRIP HYOU1 PLEKHM2 UBP1 NIBAN2 NCOR2 GPR107 SELENON GNB1
LAMP1 LRRC59 DHX38 CCAR2 TRRAP UPF1 HNRNPUL1 ATXN2L PRKCSH VAV2 SSRP1 AKT1 CHD4 SMARCD1 TMEM63B NOMO1 DDB1 CKAP5 CLIC4 GTF3C1 NCAPD2 MAPKAPK2 TCF3 INPPL1 LAMC1
TPM4 SZRD1 DDX42 PLCG1 INCENP APH1A DLST UBE2E1 TCF20 SREBF2 AP2B1 HDLBP PTBP1 TRAF7 HIRA CALR ILF3 NUP153 PSMD3 TAOK2 CNOT12 KPNB1 DHX37 ERF HNRNPUL2
